Escherichia coli 042: curated Gene Ontology annotations
Source: UniProt-GOA
Evidence codes: IPI physical interaction

identical protein binding (molecular function, GO:0042802)
- EC042_4540 (ImpA N-terminal domain-containing protein): enables, IPI with UniProtKB:D3GUX1 PMID:26909579

protein binding (molecular function, GO:0005515)
- EC042_4529 (Type VI secretion protein): enables, IPI with UniProtKB:D3GUX1 PMID:26909579
- EC042_4540: enables, IPI with UniProtKB:D3GUW0 PMID:26909579; enables, IPI with UniProtKB:D3GUW4 PMID:26909579; enables, IPI with UniProtKB:D3GUX6 PMID:26909579
